Organism: Homo sapiens
Source: Enrichr library Rummagene signatures
Set type: gene sets mined from supplementary tables of open-access papers
Resource: https://rummagene.com/

Labelled up (33):
- ABTB2 (ankyrin repeat and BTB domain containing 2)
- ADORA2A (adenosine A2a receptor)
- C2CD4B (C2 calcium dependent domain containing 4B)
- CCL4 (C-C motif chemokine ligand 4)
- CCL4L1 (C-C motif chemokine ligand 4 like 1)
- CCL4L2 (C-C motif chemokine ligand 4 like 2)
- CCN2 (cellular communication network factor 2)
- CD80 (CD80 molecule)
- CD83 (CD83 molecule)
- CSF2 (colony stimulating factor 2)
- CXCL1 (C-X-C motif chemokine ligand 1)
- CXCL2 (C-X-C motif chemokine ligand 2)
- CXCL3 (C-X-C motif chemokine ligand 3)
- EVA1A (eva-1 homolog A, regulator of programmed cell death)
- FSTL3 (follistatin like 3)
- G0S2 (G0/G1 switch 2)
- ICAM1 (intercellular adhesion molecule 1)
- IDO1 (indoleamine 2,3-dioxygenase 1)
- IER3 (immediate early response 3)
- IL18R1 (interleukin 18 receptor 1)
- IL1A (interleukin 1 alpha)
- IL23A (interleukin 23 subunit alpha)
- IRAK2 (interleukin 1 receptor associated kinase 2)
- LAMP3 (lysosome associated membrane protein 3)
- PLAT (plasminogen activator, tissue type)
- RNF144B (ring finger protein 144B)
- SRC (SRC proto-oncogene, non-receptor tyrosine kinase)
- STAT4 (signal transducer and activator of transcription 4)
- TNF (tumor necrosis factor)
- TNFAIP2 (TNF alpha induced protein 2)
- TNFAIP6 (TNF alpha induced protein 6)
- TRAF1 (TNF receptor associated factor 1)
- VCAM1 (vascular cell adhesion molecule 1)

Gene set: PMC7373315-pntd.0008470.s010.docx-0-Up-regulated
Study: PMC7373315
